Gene list: mantle zone of p1B
Species: Mus musculus
Database: Enrichr library Allen Brain Atlas
Set type: genes expressed above or below the brain average in a brain structure
Resource: http://www.brain-map.org/

Up-regulated or higher (301):
Grp Abra Acadl Acmsd Adgrv1 Aldh1a1 Aldoc Alg9 Alk Amtn Ang Angptl3 Ankrd24 Ankrd34b Antxr1 Ap3s2 Apba1 Apeh Apoc4 Arhgap19 Arhgap29 Arsk Aspn Awat2 B3galt4
Batf Batf3 Bbs4 Bcas1 Bcat1 Bnip2 C12ORF5 C17ORF98 C19ORF38 C1ql2 C8ORF76 Cabyr Camsap1 Capza1 Carmil3 Cavin4 Cbln4 Ccnj Ccr8 Cd200r1 Cd3g Cd69 Cdc6 Cdhr2 Ces5a
Cftr Cgref1 Chaf1a Chrm5 Chrna1 Chrna4 Chrna5 Chrnb3 Clgn Clptm1l Cmbl Cntnap4 Col11a1 Cpxm2 Crebzf Crybb2 CSHL1 Ctbs Ctnna1 Ctxn2 Cxcl13 Cyp17a1 CYP2F1 Dbx1 Ddc
Ddx47 Dlk1 Dnaaf19 Dnpep Drd2 Dusp22 Eif2b3 En1 Esrrb Exd1 Exosc10 F2r Fabp5 Fam161a Fam169a Fam184a Fam81b Fam8a1 Fbln1 Fgf16 Fndc5 Foxa1 Foxa2 Galntl5 Gast
Gch1 Gfra1 Ggct Ghsr Gjc3 Glrx5 Gp6 Gpr82 Grhpr Gucy2c Gyg1 Hacd4 Helq Hgd Hmx3 Hsdl1 Htr2b Icam4 Ifitm3 Igf2 Igsf10 Il13ra1 Il1rl1 Il9r Invs
Iqcj Irf6 Iscu Isg20 Isl2 Itgae Kank4 Kcnd3 Kcnh8 Kcns3 Klhl1 Kntc1 Krt32 Lair1 Ldoc1 Lipa Lix1 Lrrc24 Lrrc3b Lrrc69 Lsamp Lsm5 Lss Ltbp1 Lyzl4
Mad2l1 Mageh1 Ebf3 Mark4 Mboat1 Mfng Mgp Micos10 Mif Mobp Mrgprd Mrgprf Mrpl19 Mrpl21 Pip Naa50 Nanos3 Nap1l4 Nenf Neurl3 Nlrp12 Nop10 Npas1 Nr2e3 Nrip2
Nsmaf Nsun4 Nt5e Ntn1 Ntn3 Ntsr1 Odf4 Opalin Oprk1 Or51b6 Or52i2 Or5a1 Orai1 Otoa P2rx5 Pabpc4l Panx2 Pard6a Pawr Pax5 Pbx3 Pcdh11x Pcdh9 Pcdhb3 Pdcd1
Pdcd2 Pglyrp1 Phactr2 Phospho2 Pigl Pign Pitx2 Pla1a Pla2g4a Plb1 Plekha8 Pnliprp1 Poc1b Popdc1 Postn Pou4f1 Ppie Ppm1n Ppp3r2 Pptc7 Prmt7 Prpf40b Prss21 Rad9b Rasl11a
Rassf6 Rchy1 Ret Rassf4 Rln3 Rnaseh2b Sdc2 Selenov Sema3f Sema5b Sfn Shd Slain2 Slc10a4 Slc13a2 Slc16a9 Slc17a8 Slc18a2 Slc25a41 Slc35h1 Slc37a2 Slc38a1 Slc39a13 Slc45a2 Slc46a2
Slc4a9 Slc6a11 Slc6a16 Slc6a3 SLCO1B3 Sncg Spin4 Spo11 Spsb2 Srpx Stard10 Stard9 Stk39 Surf6 Sv2c Taar5 Tacr3 TAS2R41 Teddm1a Tgfbr1 Th Thada Tifa Timcc Timm8a1
Timp4 TMEM110-MUSTN1 Tmem45b Tmem79 Tmprss3 Tnfrsf13c Tnn Tph1 Tspan12 Ttll10 Tubgcp3 Twist2 Ucn Ugt1a1 UGT1A4 Upf2 Upk3a Vash2 Vav2 Vmo1 Vwce Wwp2 Xrcc3 Zfp14 ZNF395
Zyg11a

Down-regulated or lower (300):
Abhd2 Abtb2 Acap3 Adamts20 Adgra1 Afg1l Akap14 Anxa11 Ap4s1 Aqp2 Ar Arf4 Arhgap33 Arid5a Aste1 Atg14 Atl2 Atp10a Bag4 Bahcc1 Bcl2a1a Btbd3 C10ORF128 C1ORF64 C1ORF95
C20ORF194 C2ORF81 C8ORF46 C9ORF173 Ca11 Ca12 Calhm6 Camkk2 Catsper1 Cbl Ccdc28b Ccdc34 Ccdc86 Cd6 Cd68 Cdk19 Cdkl5 Chrm4 Cib1 Cnot3 Cnot8 Col20a1 Col9a3 Cpped1 Crhr2
Crmp1 Ctcf CXORF65 Cyb561d1 CYP21A2 Dars2 Dbx2 Hrh2 Dhx32 Dhx40 Dnai3 Drc5 Dsc2 Dscaml1 Dsg2 Dtx2 Dusp18 Dusp4 Dusp5 Dusp6 Dusp9 Eef2kmt Efhb Egr3 Esr1
Esr2 Ets2 Exoc3l2 Fam81a Fuca2 G2e3 Gab3 Gabra2 Gabra5 Gabrg3 Gadd45g Galnt4 Gba2 Gcc2 Ggps1 Glod5 Gm2a Golga7b Gpr176 Gpr50 Gprc5a Gtf3c4 Hand1 Has1 Heg1
Hic1 Hipk3 Hivep3 Homer3 Hoxa3 Hoxb3 Hoxb4 Hoxc13 Hoxd4 Hrh1 Hscb Htr3a Id2 Id4 Ift27 Il20ra Il21r Il6 Iqcg Irf5 Isg20l2 Islr2 Itpa Iyd Katnal2
Kcnk10 Kcnmb1 Kcnmb4 Kctd17 KIAA0101 KIAA0247 Kiss1r Klf9 Lhx6 Limd1 Lmnb2 Lrrc36 Ltbr Ly96 Lzts1 Map3k5 Mapk15 Marchf9 Mars1 Mef2c Meig1 Mepe Midn Mier2 Mill2
Mindy4 Mlec Mnt Mphosph10 Mpig6b Mstn Mtpn Mucl3 Mxd4 Mybpc1 Mybph Myo7a Nagk Napa Neurod1 Nfam1 Ngfr Nol4 Npepl1 Npr1 Nptx2 Npvf Npy Npy2r Nr2e1
Nr3c1 Nsd1 Odad3 Otof Pcdha12 Pcdhga1 Pcdhga9 Pcdhgb2 Pdlim5 Pds5b Per1 Phf5a Piwil1 Pla2g2f Pla2g5 Plekha3 Plekhg4 Pnlip Polq Polr2e Polr3h Ppp1r3g Ppp3ca Prg2 Prkca
Prkcq Prpf3 Psmb6 Psmd8 Ptbp1 Ptk2b Ptprr Pth Pus3 Pxdn Qtrt2 Rai2 Rap2b Rbfox1 Rcvrn Reln Rfc5 Rgs4 Rnf41 Rock1 Ror2 Rrm2 Rtl3 Runx1t1 Runx3
Ryr1 Satb2 Seh1l Sel1l3 Sema3a Sephs2 Serinc2 Sf3b1 Shank3 Sipa1l1 Ski Slc1a3 Slc25a14 Slc30a4 Slc3a2 Slc7a8 Slco1c1 Slpi Snx8 Son Sphk2 Spib Srsf7 Synpo Tbc1d22b
Tbl1x Tbpl2 Tcof1 Tctn2 Tex28 Thrb Tjp1 Tle4 Tm2d2 Tmem131l Tmem178 Tmem215 Tmem52 Tnfsf8 Tnik Tnrc18 Tns4 Traip Trat1 Trhde Trim24 Trip6 Txlnb Ubxn6 Uhrf2
Usp2 Usp28 Usp3 Usp36 Usp46 Usp53 Vps45 Wbp11 Wdr82 Wnt10a Wwc2 Xrcc1 Zbtb46 Zc3h14 Zc3h6 Zdhhc6 Zfp148 Zfp451 Zfp516 Zfp775 Zfyve21 Zic1 Zmym4 Zmynd10 ZNF729
